Factor: lin-52 (Protein lin-52) (part 1 of 2)
Species: Caenorhabditis elegans
Database: GTRD 18.06
Method: at least one ChIP-seq meta-cluster of the factor in the promoter, -1000 to +100 bp from the transcription start site

Bound genes (3548):
F28F8.7, 21ur-10927, grp-1, Y87G2A.18, ant-1.1, prmt-1, ceh-89, ceh-83, dnj-23, C44B7.15, ubc-6, stc-1, Y92H12BR.3, M02F4.t1, smy-2, smr-1, gbf-1, zipt-11, vha-8, kxd-1, atad-3, cyn-3, swsn-9, cert-1, VC5.2,
W10G11.23, rft-2, 21ur-13177, natb-1, Y105C5A.1272, etfb-1, lin-53, F41H10.4, prp-31, bli-6, rpl-38, ahsa-1, ndab-1, ZK795.2, vps-20, prx-19, cul-4, emr-1, tag-280, F33H12.1, cap-1, F37A4.2, F26F2.7, btf-1, F01G4.4,
F18A1.7, 21ur-2137, eif-2Balpha, mir-4934, C05C10.7, tag-342, Y48G1A.1, F58D5.t1, cul-3, pqbp-1.2, Y66D12A.10, C47G2.3, cdk-8, C50A2.3, snr-3, polq-1, E03H4.8, 21ur-938, cel-1, such-1, mir-250, C16H3.t1, rif-1.1, Y20F4.8, F43E2.1,
gfl-1, eif-2A, 21ur-13227, W02H5.11, Y48G9A.7, cbp-1, rtfo-1, pmp-3, 2L52.2, C04G6.6, ran-5, nyn-1, Y87G2A.1, Y48G10A.1, npp-13, rps-24, gskl-1, F48A11.4, mogs-1, nmt-1, mau-2, sas-5, cdc-7, mir-354, idhg-1,
21ur-3678, ZK809.14, Y41C4A.23, fib-1, F44E5.4, ndua-5, mdt-26, Y54G11A.17, gex-3, ZC434.8, snu-13, 21ur-13313, lin-15B, Y69A2AR.16, spt-16, dbt-1, pygl-1, cec-3, F54E12.2, rike-1, C09H10.20, set-1, jmjd-1.2, srdf-3, Y54E10A.10,
imp-2, gsr-1, F09C8.3, nxf-1, dnj-29, C55A6.10, cra-1, ncbp-2, cyn-15, F54D5.9, C18B12.4, vps-15, gcc-1, pola-1, trap-3, haps-1, lin-13, pig-1, set-16, ZC262.2, wapl-1, plp-1, tpp-2, F53E10.6, sqv-3,
C47G2.6, W09G3.8, F54G2.2, K01G5.11, hmgs-1, egg-5, sls-2.2, D1007.3, K06A5.3, F57B10.17, rfc-2, fbxa-24, ints-9, npp-21, F07F6.2, gei-14, rsp-8, rack-1, mrpl-9, tol-1, tiar-2, nhr-48, ung-1, wah-1, uncp-18,
C30F12.2, rps-3, hip-1, uad-2, eef-2, pkhm-2, Y59A8B.8, mcm-3AP, metl-17, C10H11.11, cox-5A, rpl-22, usp-46, mis-12, tag-281, ari-1.1, Y37A1B.336, mrps-6, rpia-1, tag-267, exos-7, Y56A3A.28, 21ur-13274, coh-3, mrck-1,
his-61, B0524.6, F25E5.1, spcs-1, Y57E12AL.6, VW02B12L.t1, cct-4, Y57G11C.1141, lotr-1, Y71F9AM.7, 21ur-11261, hmg-4, pigm-1, Y75B8A.18, mrps-28, npp-2, 21ur-13301, dld-1, Y57G11C.33, ifg-1, mrps-35, clec-53, ribo-1, K07D4.1, Y38F2AR.14,
rom-5, 21ur-11631, cfim-2, 21ur-6862, dnj-28, C02B8.1, snu-23, trap-2, Y80D4G.1, 21ur-13866, C25A1.16, eif-4A3, enu-3.2, rom-4, Y57A10A.13, C54E4.10, rbm-12, R13A5.16, reps-1, mob-4, gfi-3, fbxl-2, 21ur-12798, tbx-8, Y32B12B.2,
C52E4.7, Y38A10A.10, Y37E3.21, hsp-1, Y48G10A.2, taf-10, fbxa-145, mtch-1, col-72, F43C11.6, wht-7, ehbp-1, linc-33, 21ur-10088, srg-36, his-59, C16H3.6, F52E10.8, rps-28, F44B9.11, hgap-2, W09C5.1, WBGene00021577, npp-12, gyg-2,
his-31, dagl-2, nubp-1, ctns-1, cyl-1, C05C10.5, Y105E8B.7, zhp-2, egli-1, fcd-2, upp-1, ubc-3, rfc-1, ooc-5, pafo-1, rer-1, tmed-3, prp-9, F08D12.12, Y39B6A.49, gon-14, chd-1, W04A8.2, nmad-1, F54A3.10,
aps-1, pde-12, B0412.6, ZK809.5, angl-1, tag-52, W09D6.9, set-2, 21ur-7304, tbg-1, ekl-4, him-17, fahd-1, VF15C11L.1, hsp-16.41, pas-5, linc-8, gpa-9, lpd-7, rpb-8, rps-18, pcyt-2.1, mdt-9, K04F10.3, rbbp-5,
sars-2, snpc-3.4, M03C11.3, Y38C9B.3, cpg-2, thoc-3, T22G5.3, vps-72, prp-6, nsun-5, cyk-4, tat-1, eif-3.G, ubxn-2, Y37E3.27, rpl-7A, rpl-11.1, Y4C6B.1, K08F4.14, pbs-4, F20D12.10, polk-1, gex-2, metl-1, dkc-1,
phf-14, set-21, rpl-8, F46B6.15, R05D3.3, capg-1, F09E5.18, ric-19, sas-6, hsp-16.2, Y47H9C.8, sip-1, moag-4, C29E4.13, Y53F4B.45, T11G6.5, rei-1, aars-2, C46C2.12, Y67A10A.13, snx-3, vha-19, Y38A10A.8, sms-2, rpt-4,
wip-1, ril-1, let-49, T21E3.2, T26A5.10, mog-5, F44E2.4, F26A1.1, cyp-31A1, glb-14, M117.12, wdr-60, 21ur-2025, Y51H7C.7, zhit-3, C26D10.4, tfg-1, F25D7.11, Y56A3A.7, mir-4938, T08D2.9, pph-4.1, let-418, natc-1, 21ur-9904,
rhgf-3, tftc-1, lpd-2, nduf-9, cup-14, ubc-19, R01B10.7, rnp-5, kel-3, unc-59, bmy-1, D2024.4, mir-4932, snpc-1.1, lhgd-1, aqp-12, Y32H12A.8, ZK1098.2, taf-3, D1065.6, rbx-2, gei-4, wago-4, rsp-5, F58H1.3,
R12C12.7, cct-6, znf-598, scpr-1, slrp-1, num-1, txdc-9, C45G9.2, Y38F2AL.11, arf-6, mcm-7, fbxa-3, Y71H2AM.3, abce-1, 21ur-4586, agef-1, scc-3, F29D10.6, pif-1, gsa-1, metl-2, rpl-15, Y81G3A.1, 21ur-3995, unc-103,
C04F5.9, F17E5.2, F29F11.21, pole-1, Y52B11A.10, atl-1, 21ur-3000, cey-4, C01F6.14, csa-1, cdk-5, rpa-2, Y17G7B.18, fog-1, ZK40.5, gap-3, Y55F3BR.1, gldi-1, F44E5.13, wbp-11, F09E5.3, Y54E2A.4, F57C2.5, enu-3.1, pbrm-1,
ulp-5, W09D6.t2, T28A8.6, ekl-6, Y71G12B.30, fbxc-54, F23H12.10, ZK484.6, wdr-5.3, Y6B3B.14, Y105E8A.2, W10C8.14, smc-6, cdk-7, cts-1, uba-2, usp-14, tos-1, Y55D9A.2, rcat-1, gpr-1, pbs-1, bra-2, rps-26, C53A5.18,
R02F2.4, gon-4, F48E8.8, ucr-2.3, golg-5, set-9, snx-13, hex-3, arx-7, ent-6, B0547.34, pash-1, haf-1, ndua-8, 21ur-6270, F54D8.6, lin-7, pgam-5, gck-1, hcf-1, mrpl-28, fzo-1, Y116A8C.29, gsox-1, dpm-3,
F56F11.4, emb-27, msh-2, ostb-1, immp-1, Y50C1A.2, ZK643.2, D2096.14, T26A8.6, 21ur-7173, sec-5, wht-3, mir-2207, lsm-5, cah-1, mbtr-1, F23F12.3, mel-46, spat-1, bmk-1, tomm-40, lin-46, F27C1.17, F26G1.1, pas-7,
mog-4, gldi-8, K11H12.8, C53H9.2, abhd-11.2, rnr-1, tofu-1, pqn-59, ndua-13, eea-1, VW02B12L.2, dad-1, 21ur-12373, ints-1, T10E9.2, C08F8.13, mesp-1, Y48G8AL.17, K01G5.10, F18A11.3, ZK1248.15, R08D7.8, C54G4.7, perm-3, serp-1.1,
ceh-62, dcr-1, F54E7.11, C26F1.14, B0205.9, ctr-9, F49D11.12, R07E5.17, rpn-7, vps-60, sftb-6, Y45G12B.2, rab-39, C25A11.2, ZK686.2, F56F3.10, sup-1, C37A2.8, F09G2.14, cnep-1, T07A9.15, F09G2.2, F07H5.5, pqn-21, aka-1,
clh-5, K08A2.14, M70.5, F23H11.2, mig-22, cpf-2, R12C12.6, cdc-73, smg-1, smo-1, npp-18, H06I04.3, ech-5, Y104H12D.2, pdp-1, rha-2, sas-7, T01C3.2, Y116A8C.50, ZK418.5, phf-10, haf-4, Y39B6A.74, ent-2, 21ur-11809,
Y54G2A.12, ZC328.5, apb-1, Y55F3BR.t1, nsun-1, F44E5.10, rbc-2, F52D10.9, F44E7.17, D1054.1, lem-3, polh-1, swsn-2.2, mrps-18B, Y14H12B.2, C47D12.2, H30A04.8, wrm-1, spd-5, C34B4.5, Y54F10BM.13, 21ur-11622, ceh-99, sti-1, 21ur-15059,
skih-2, tmem-120, ifet-1, Y50D4A.4, Y32G9A.13, hrpu-1, F26F4.14, cyy-1, T23H2.3, usp28, F10E9.5, fbxc-19, rpl-5, Y76B12C.6, sap-140, Y75B8A.19, Y50D4A.1, rnp-2, hcp-4, trpp-5, ran-1, itsn-1, fntb-1, col-2, nhr-78,
larp-5, slc-36.1, nanp-1, prp-18, rps-6, M04F3.5, enpl-1, rde-12, Y71H2AM.20, F25D1.11, melo-2, cdc-37, fbxa-141, rsl-24D1, F53H1.3, toe-2, Y92H12BR.2, rpn-11, C29E4.12, acin-1, fkb-6, atp-2, mrpl-44, ldp-1, thoc-1,
D2023.6, spop-1, Y38F2AL.6, Y113G7C.2, pde-2, inf-1, F40F4.7, npp-14, F49C12.9, phf-15, daz-1, F22D6.14, R04E5.t1, bir-1, dhhc-7, mif-1, R07E5.7, hrpk-1, srg-53, 21ur-7825, F54D5.19, znf-207, Y48B6A.21, spot-1, C07H6.9,
ZK858.6, psf-3, F13H10.11, F28C6.11, gad-1, hcp-6, mev-1, vrk-1, ceh-92, efr-3, slmp-1, R10D12.13, perm-5, ccm-3, hrpf-1, F53G12.16, Y71F9AL.19, T24B8.7, tub-2, ubxn-1, let-858, pqn-80, ZK643.5, W09D6.1, pcmd-1,
F59C6.15, mpz-5, T10E9.14, 21ur-13828, slc-30A9, ddx-17, ZC123.1, ZK829.7, bcl-7, mpst-1, tag-30, sdz-1, fncm-1, strm-1, tlf-1, prp-17, pro-1, B0284.3, marb-1, ttb-1, F22D6.9, F56D2.2, arr-1, C35D10.18, C14E2.11,
acs-13, vha-15, snr-7, mys-4, rnp-6, F44G4.3, seip-1, sftd-3, pinn-1, air-2, sams-3, Y73F8A.15, rpl-28, mre-11, dus-2, fem-2, W05B2.8, adal-1, 21ur-11138, F19B2.12, pdhb-1, Y65B4BL.3, F22B3.15, Y32G9A.2, rps-5,
T07F10.3, F08B4.3, pigb-1, T27F7.8, eef-1A.1, tag-266, frg-1, his-24, C08B6.8, cap-2, btb-4, F38E11.10, F58F12.1, F47D12.9, rpl-3, calf-1, gst-30, exoc-7, 21ur-248, lrg-1, wdfy-2, linc-78, F13H8.8, xpa-1, drap-1,
snpn-1, F56D12.11, ing-3, K09H9.5, hcp-2, H03A11.12, mys-1, Y37A1B.333, cdk-2, lsd-1, swsn-4, mtg-1, nhx-5, Y59E9AL.36, act-2, 21ur-321, rsp-1, 21ur-12960, C34C12.8, npp-16, cox-14, orc-5, Y38F2AL.8, mrps-16, mcm-3,
F16B12.6, scc-1, slc-30A5, Y48G1C.8, lpd-3, chaf-1, vps-37, cwc-15, pqn-68, dyf-3, rad-23, adk-1, rib-2, ccdc-12, ric-8, T14B4.3, Y39G10AR.9, rpac-19, Y67H2A.10, fbxc-33, C33A12.4, C34C12.2, spgt-1, usip-1, knl-1,
rpoa-1, rfc-4, ints-5, T22C1.12, eelo-1, F56H11.11, T19A5.13, chin-1, cogc-6, sas-1, mex-1, rpb-5, 21ur-13952, C18E9.5, Y75B8A.59, sws-1, srh-16, cdt-2, lsm-1, mcrs-1, hmg-12, dxbp-1, C16A3.6, C18D4.6, mes-4,
tmed-1, cdl-1, pdhk-2, atf-4, lrpr-1, fubl-2, F26D11.13, cls-3, iff-1, vps-26, rpl-13, Y71H2AM.6, gst-43, rfl-1, Y75B8A.39, cpi-2, C34D4.4, E02D9.1, xnd-1, mdt-6, ubxn-4, ZK1127.5, gphr-1, arl-8, F25H9.7,
M04F3.2, C30D11.5, rme-8, F54C9.12, sec-61.B, F54D8.8, pes-9, C53A5.13, taf-12, C13F10.6, F08B6.1, cyn-1, fbxa-66, lsy-2, misc-1, K04C2.2, str-253, ubr-5, K06H7.7, F25D7.9, rpl-37.1, 21ur-8158, F39B2.3, hrpu-2, ostd-1,
K04C2.t2, npp-15, C16C4.18, K12H4.5, tomm-20, rsp-3, B0457.17, rpn-6.1, F13A7.14, tipn-1, haf-3, ZK632.11, bath-5, emc-6, F57C9.4, dhs-13, sep-1, B0250.19, xbp-1, nosr-1, T25G3.3, dnj-15, Y53F4B.54, mask-1, F38H4.16,
smn-1, cox-10, 21ur-10432, pipp-4P, C34F11.13, C18D11.3, ccdc-47, nhx-8, Y65B4BR.10, ppfr-1, src-1, C29A12.1, K10D2.5, Y59C2A.2, 21ur-6432, rpl-30, W04A8.1, trm-2A, tmem-107, F39H2.3, T27E9.2, 21ur-11180, sam-4, vha-9, ral-1,
Y94H6A.5, usp-50, gly-9, Y37H9A.4, imb-1, rpb-4, T03D3.5, W03H9.2, F33H2.2, K02F2.11, lsy-12, thoc-7, saps-1, rbm-3.1, Y87G2A.16, rmh-1, B0491.t2, mcm-6, egl-30, hmg-1.2, mib-1, dhc-1, dpl-1, ile-2, C24H12.4,
F31E3.10, C37H5.5, rpl-35, W08F4.11, mfsd-13.1, M57.1, eif-3.J, C02F5.10, vps-2, memb-1, Y110A2AR.1, bop-1, F13G3.10, nol-53, F53H1.4, F55A3.7, B0511.17, R148.3, C39E9.12, Y41C4A.24, rbd-1, M28.13, spat-2, Y17G9B.5, cpna-3,
Y39B6A.13, C07A9.14, W04C9.2, zwl-1, Y50D4A.5, vdac-1, Y52B11A.3, D2005.4, K04C2.8, Y6B3B.15, B0412.7, Y38E10A.22, rbm-3.2, ska-3, pygo-1, rad-54.L, C01G10.7, nol-6, linc-76, haf-6, rplp-2.2, 21ur-3402, prom-1, ned-8, pot-1,
Y38C1AA.1, tmed-4, sas-4, F32A11.1, lem-2, cpf-1, fbxa-97, ZK637.6, F52C12.2, B0546.4, crh-1, clsp-1, nol-10, eif-3.I, dnc-3, pfs-2, 21ur-10581, Y116F11B.13, C11D2.4, npp-1, W04A8.6, isw-1, ptpn-22, B0393.12, panl-2,
ufd-2, ctf-8, T05A6.10, F44E2.7, aps-2, F54D10.5, fdx-2, Y50D4C.2, eelo-2, R151.11, F49E2.5, parp-1, ints-11, rps-9, pdr-1, 21ur-13616, syp-3, tdp-1, F58G1.11, ymel-1, R151.12, hsr-9, cki-2, ndx-4, dvc-1,
ucr-2.1, rpl-19, Y41E3.20, C13G3.6, Y53F4B.11, isp-1, amx-3, F02H6.4, C47G2.4, gla-3, sac-2, smgl-2, smgl-1, phb-2, rrp-1, ufc-1, rbmx-2, W09B6.4, hsp-4, rnf-1, 21ur-15024, rfgp-2, T24B8.12, dnj-1, plc-4,
clp-2, allo-1, mrrf-1, F27D4.6, Y41E3.8, C16C10.13, M01H9.3, mcm-5, ZK637.14, cas-1, F44E5.5, tost-1, F29A7.3, C16D9.11, 21ur-7370, tba-2, C08F8.9, pbs-2, nola-3, ppm-1.H, supr-1, Y39E4B.10, W04D2.4, 21ur-11529, tyms-1,
tag-340, Y39A3CL.7, B0035.15, ZK795.3, hars-1, zen-4, glp-4, rsr-1, Y37A1B.337, C15F1.14, dut-1, hst-6, pycr-4, pch-2, F15A2.13, ZK809.11, slc-25A32, F54D5.5, T04A8.8, mter-4, eas-1, T02E1.2, fbxb-85, vig-1, C27C12.1,
21ur-15030, Y25C1A.8, trm-61A, R10E4.1, cpr-6, rpb-3, snr-4, rplp-2.1, F35G12.7, kin-3, Y47D3B.14, aip-1, K08F11.6, hpo-8, hrpr-1, ddi-1, rab-5, 21ur-9750, F28D1.13, ego-2, vps-33.1, pbs-3, Y69A2AR.32, maea-1, Y57A10A.3,
K07E3.1, C17H12.2, csc-1, usp-39, cct-8, Y71G12A.4, vps-32.1, mzt-1, linc-131, mir-5595, F43G6.16, maa-1, cogc-8, W03F9.1, ZK40.4, F38G1.4, linc-4, Y73E7A.6, C16H3.3, dkf-2, ddx-46, C14B9.10, F08G2.16, icd-2, Y38E10A.33,
Y37A1B.332, ilkp-1, rpl-26, D2021.5, tbb-1, F54D8.7, Y66D12A.16, rpc-1, cnb-1, R11A5.6, 21ur-8833, lin-23, ubxn-6, T02H6.11, scc-2, pmlr-1, hpr-9, mog-3, Y57G11C.1145, madf-2, mdf-1, exos-3, F45B8.9, nrd-1, C15C6.3,
spe-39, C50B6.3, 21ur-13468, elb-1, eri-5, F58G1.2, C24D10.4, pab-1, mec-6, sqv-6, H35N09.2, srh-89, gna-1, larp-1, pbs-7, orc-3, apc-2, nhr-85, C31E10.6, mtrf-1L, mir-5549, prp-8, math-33, bckd-1A, mccc-1,
duo-3, linc-143, snr-6, knl-3, erp-44.1, atg-3, rbm-5, his-37, F52C6.12, rotr-1, dcap-1, K07B1.7, T28F4.4, zoo-1, plk-1, popl-7, Y4C6B.7, trpp-9, linc-92, Y71A12B.30, spr-1, Y37D8A.25, syp-1, F08H9.2, akap-17A,
Y55F3AM.9, pqn-20, atp-3, Y38E10A.31, swd-2.2, ubql-1, rpb-11, 21ur-9266, Y60A3A.8, oxi-1, dcap-2, lgg-3, R03H10.6, bub-1, F23H11.5, algn-6, F54A3.6, ehs-1, ced-2, Y39G8B.2, arid-1, pir-1, pph-5, K07H8.14, T28D6.6,
dpf-3, F55A11.4, lron-10, acl-1, vps-51, kbp-5, K04G2.15, tns-1, mtss-1, cdk-14, tam-1, crld-1, anr-45, F40D4.17, nuo-2, C37H5.15, T19H12.2, nasp-2, T22F3.t2, W08F4.3, nspc-17, hpo-9, F56B3.11, Y39E4B.6, let-391,
pis-1, eif-2gamma, rfp-1, Y37E11AM.2, F36A2.7, hus-1, cfim-1, LLC1.120, F08F3.8, abcf-2, mrps-12, C01H6.10, glit-1, Y11D7A.10, F13B12.1, spe-6, lin-61, nduv-2, cyc-1, abcf-1, tent-5, F11H8.6, T09B4.2, sna-3, B0205.15,
F56A8.9, rpl-6, C13G3.8, F19B6.1, gmn-1, Y43F8C.22, acl-3, F46C5.9, sec-62, cct-1, zip-4, ints-4, E02C12.12, linc-118, snr-2, eftu-2, C04C3.4, R12E2.13, viln-1, exo-1, R02F2.7, K08F9.4, hsp-60, cerk-1, D1046.11,
T24C4.5, rbm-28, ccch-3, C24D10.6, Y54G9A.16, F42A10.5, C54D10.10, B0336.14, Y57A10A.14, vps-28, mes-2, nit-1, F10E9.11, fkb-7, rps-27, taf-11.3, lmtr-3, mrpl-38, F12A10.8, cls-2, fbxa-124, C36E8.11, Y41D4B.4, dnpp-1, C15H11.11,
K07C11.11, ave-1, dhs-11, W08F4.10, prp-4, nrde-2, C03H5.3, F44E2.9, 21ur-252, sel-1, let-92, snrp-3, T28F2.2, C56C10.15, T06E6.1, sdha-1, W08F4.1, D1046.t1, W08E12.7, F40F12.9, bath-41, nuo-6, C49A9.10, pas-4, linc-27,
F23D12.9, K04F10.7, wve-1, cyk-7, sel-5, kars-1, C51F7.4, B0207.6, mai-2, C46F11.4, dnj-25, 21ur-11462, rnh-2, lin-54, mir-1832.2, cec-5, rps-10, tbc-14, Y74C9A.6, Y41C4A.30, K07C5.13, cyn-7, hsp-90, gsp-2, vrp-1,
ndk-1, stl-1, lpd-9, edc-4, F31F7.6, Y38A10A.7, atg-18, mrpl-1, F27D4.4, T26G10.7, 21ur-11064, miro-1, mlh-1, wwp-1, rpl-41.2, T28B11.1, lex-1, pvf-1, lelo-1, ify-1, W05G11.2, linc-18, gcna-1, zipt-9, ced-10,
F45F2.10, cpsf-1, Y38F2AR.3, uso-1, nstp-10, D1046.2, npp-20, strl-1, T06D8.9, lin-44, mrpl-55, Y54E10A.11, K12H4.11, spg-7, K05C4.2, sup-36, F10G7.9, nhr-47, Y49F6B.2, nath-10, C45B11.8, pph-4.2, 21ur-6245, icln-1, tofu-6,
flap-1, rpoa-2, uaf-2, 21ur-9200, snpc-4, 21ur-3774, Y41C4A.11, zyg-9, rpl-9, praf-3, jmjd-4, mir-4936, tag-353, mut-15, F53F4.12, 21ur-14951, smc-3, F38A1.8, rbm-25, Y67D2.2, B0205.8, ruvb-1, ZK1248.19, ani-3, K11D2.4,
mrpl-20, nra-2, nhr-101, T11G6.2, sop-3, imb-3, C09H10.13, Y54G11A.2, Y54E10BR.2, F25H2.4, T22F3.2, ekl-1, 21ur-13511, rpl-12, T07D4.5, lin-36, CD4.11, kbp-3, clec-196, mafr-1, F27D4.7, mei-1, rps-27A, F55F10.1, tin-13,
uba-5, pfd-1, npp-6, T24B8.21, 21ur-8911, nog-1, F44E5.7, Y38F2AR.16, tsfm-1, sid-1, 21ur-8646, ZK970.10, C14A11.9, C03B8.2, ZC581.14, T28C6.7, dli-1, WBGene00016041, dhhc-11, Y14H12B.1, zipt-2.4, cyc-2.1, sec-24.1, 21ur-12279, ZK512.2,
cct-5, his-32, Y69H2.7, tag-65, gbas-1, W10C8.8, ife-3, ect-2, eif-3.C, T24B8.3, R11H6.2, acs-19, 21ur-692, T09B9.4, attf-2, san-1, mrps-25, pptr-2, F29A7.6, ngat-1, icd-1, xpo-1, kel-1, F52D10.7, C18B2.4,
atp-4, rgr-1, R04E5.t4, rde-10, hpr-17, K05C4.7, rpn-1, snap-1, linc-82, sop-2, Y39E4B.17, ZC477.3, smc-4, ZK1307.8, mir-8201, C30B5.2, rsp-7, rps-19, rde-4, trxr-1, cope-1, C42D4.18, gly-7, T10B5.4, snt-2,
zfr-1, ash-2, C39F7.5, nucb-1, alh-9, spd-1, cars-1, dib-1, mut-16, K04G7.1, T12G3.10, Y97E10AL.4, smg-8, rpl-21, hil-4, rpb-7, trap-4, gen-1, spk-1, acdh-3, tag-296, bre-5, lea-1, F59A2.5, cars-2,
F37F2.2, rpl-7, eri-12, eif-2Bbeta, pri-2, nhr-142, mcm-4, rpl-14, F20H11.4, czw-1, unc-50, eif-2D, mboa-6, vps-24, R53.11, T22C1.1, klp-19, ddb-1, attf-3, Y54E5B.2, sre-40, rbpl-1, wdr-54, math-2, abi-1,
rrf-2, cit-1.2, did-2, R11A8.1, Y94H6A.3, cbpl-1, clic-1, Y37E11AL.3, islo-1, Y42H9AR.1, dlc-1, 21ur-4044, hsd-2, R12E2.18, Y71F9AL.9, Y73F8A.26, mdf-2, Y53G8AR.8, fbxc-44, Y37B11A.3, ZK945.13, eif-2Bdelta, zhit-1, klp-18, C33A12.3,
nfx-1, vha-10, ncbp-1, puf-9, eor-2, rpn-9, orc-1, ppfr-4, D1007.22, arp-1, cyb-3, fem-1, rmh-2, hcp-3, W08F4.21, dhs-3, cit-1.1, snf-6, daf-41, lin-9, F28H1.4, vps-25, C26B2.7, uvs-1, tir-1,
prmt-9, dnj-7, R05G6.5, pfd-6, esyt-2, nsun-4, his-67, W03A5.2, mlc-5, spig-16, exos-9, dis-3, R01B10.2, tbck-1, madf-11, R11H6.5, T25B9.8, dpy-23, mdt-22, B0511.12, prp-21, T10D4.6, rpl-24, Y39G8B.1, F57A10.2
